brachydactyly type B2
Danio rerio, Alliance of Genome Resources disease annotations

A brachydactyly characterized by hypoplasia/aplasia of distal phalanges, distal symphalangism, fusion of carpal/tarsal bones, and partial cutaneous syndactyly that has material basis in mutations in the NOG gene on chromosome 17q22.

Identifier: DOID:0110975
Synonyms: BDB2
Parent terms: is a brachydactyly; is a genetic disease
Evidence codes: IEA electronic annotation

Associated genes (2):
- nog1 (noggin 1): implicated via orthology, IEA based on NOG (Hsa)
- nog3 (noggin 3): implicated via orthology, IEA based on NOG (Hsa)
